Disease: focal segmental glomerulosclerosis 5
Species: Rattus norvegicus
Database: Alliance of Genome Resources disease annotations
Description: A focal segmental glomerulosclerosis that has material basis in an autosomal dominant mutation of the INF2 gene on chromosome 14q32.33.
Identifier: DOID:0111130
Synonyms: FSGS5
Parent terms: is a autosomal dominant disease; is a focal segmental glomerulosclerosis
Evidence codes: IEA electronic annotation

Associated genes (1):
- Inf2 (inverted formin 2): implicated via orthology, IEA based on INF2 (Hsa)
